microRNA set: UGGAGCG
Species: Mus musculus
Database: miEAA, miRBase Seed family mature

microRNAs (1):
mmu-miR-5130
